# AFT1 (DNA-binding transcription factor AFT1)

Organism: Saccharomyces cerevisiae
Source: TFLink, small-scale evidence

Targets (38):
- ACF2 (endo-1,3(4)-beta-glucanase): reverse transcription pcr [Yeastract]; PMID 14534306, 24170807
- AFT1 (DNA-binding transcription factor AFT1): array technology/partial DNA sequence identification by hybridization,chromatin immunoprecipitation array,reverse transcription pcr [Yeastract]; PMID 12399584, 15343339, 20439772, 24170807, 14534306
- ARN1 (siderophore transporter): array technology/partial DNA sequence identification by hybridization,chromatin immunoprecipitation array,northern blot,quantitative reverse transcription pcr,reverse transcription pcr [Yeastract]; PMID 12399584, 10744769, 15343339, 27376881, 16024809, 29626156 and 4 more
- ARN2 (siderophore transporter): array technology/partial DNA sequence identification by hybridization,chromatin immunoprecipitation array,northern blot,quantitative reverse transcription pcr [Yeastract]; PMID 10744769, 15343339, 29626156, 16024809, 16328372, 23810556 and 3 more
- ATX1 (copper metallochaperone ATX1): array technology/partial DNA sequence identification by hybridization,northern blot [Yeastract]; PMID 9083054, 24170807, 16328372
- CCC2 (Cu(2+)-transporting P-type ATPase CCC2): array technology/partial DNA sequence identification by hybridization,chromatin immunoprecipitation array,northern blot [Yeastract]; PMID 15343339, 8670839, 24170807, 16328372
- CTR2 (low-affinity Cu transporter): array technology/partial DNA sequence identification by hybridization,reverse transcription pcr [Yeastract]; PMID 24170807, 20439772, 22683637
- CYC1 (cytochrome c isoform 1): tag visualisation [Yeastract]; PMID 18227070, 24170807
- ENB1 (Enb1p): array technology/partial DNA sequence identification by hybridization,chromatin immunoprecipitation array,northern blot [Yeastract]; PMID 10744769, 15343339, 20439772, 16024809, 16328372, 23810556 and 1 more
- FET3 (ferroxidase FET3): array technology/partial DNA sequence identification by hybridization,chromatin immunoprecipitation array,chromatin immunoprecipitation assay,electrophoretic mobility shift assay,footprinting,northern blot,nuclease assay,quantitative reverse transcription pcr,reverse transcription pcr,tag visualisation,tag visualisation by enzyme assay,tag visualisation by fluorescence,western blot [Yeastract]; PMID 9083054, 21361388, 8670841, 27427385, 11734641, 24170807 and 16 more
- FET4 (Fet4p): array technology/partial DNA sequence identification by hybridization,chromatin immunoprecipitation array,tag visualisation by enzyme assay [Yeastract]; PMID 12399584, 15343339, 12095998, 16709784, 16328372, 23810556 and 2 more
- FET5 (ferroxidase FET5): array technology/partial DNA sequence identification by hybridization,nuclease assay [Yeastract]; PMID 20439772, 16024809, 16328372, 24170807, 11734641
- FIT1 (Fit1p): array technology/partial DNA sequence identification by hybridization,northern blot [Yeastract]; PMID 11673473, 20439772, 24170807, 16328372
- FIT2 (Fit2p): array technology/partial DNA sequence identification by hybridization,chromatin immunoprecipitation array,northern blot,quantitative reverse transcription pcr,reverse transcription pcr [Yeastract]; PMID 11673473, 20695822, 27376881, 20439772, 16024809, 15343339 and 5 more
- FIT3 (Fit3p): array technology/partial DNA sequence identification by hybridization,chromatin immunoprecipitation array,northern blot,quantitative reverse transcription pcr [Yeastract]; PMID 11673473, 20695822, 29626156, 20439772, 16024809, 21738494 and 4 more
- FRE1 (ferric/cupric-chelate reductase): array technology/partial DNA sequence identification by hybridization,chromatin immunoprecipitation array,electrophoretic mobility shift assay,reverse transcription pcr,tag visualisation by enzyme assay [Yeastract]; PMID 21361388, 15343339, 16024809, 7720713, 24170807, 8670839
- FRE2 (ferric/cupric-chelate reductase): array technology/partial DNA sequence identification by hybridization,electrophoretic mobility shift assay,northern blot,nuclease assay [Yeastract]; PMID 16024809, 16328372, 9726978, 7720713, 24170807, 8670839
- FRE3 (ferric-chelate reductase): array technology/partial DNA sequence identification by hybridization,nuclease assay [Yeastract]; PMID 9726978, 16024809, 24170807, 16328372
- FRE4 (ferric-chelate reductase): array technology/partial DNA sequence identification by hybridization,chromatin immunoprecipitation array,nuclease assay [Yeastract]; PMID 15343339, 20439772, 16024809, 16328372, 9726978, 17630978 and 1 more
- FRE5 (putative ferric-chelate reductase): array technology/partial DNA sequence identification by hybridization,chromatin immunoprecipitation array,nuclease assay [Yeastract]; PMID 15343339, 16024809, 16328372, 9726978, 17630978, 24170807
- FRE6 (putative ferric-chelate reductase): array technology/partial DNA sequence identification by hybridization,chromatin immunoprecipitation array,nuclease assay [Yeastract]; PMID 9726978, 15343339, 24170807, 16328372
- FTH1 (Fth1p): array technology/partial DNA sequence identification by hybridization,chromatin immunoprecipitation array,northern blot [Yeastract]; PMID 15343339, 16024809, 16328372, 24170807, 8670839
- FTR1 (high-affinity iron permease FTR1): array technology/partial DNA sequence identification by hybridization,chromatin immunoprecipitation array,chromatin immunoprecipitation assay,northern blot,nuclease assay,quantitative reverse transcription pcr [Yeastract]; PMID 10922376, 15343339, 29626156, 16024809, 16328372, 25300486 and 4 more
- GEX1 (glutathione exchanger): array technology/partial DNA sequence identification by hybridization,western blot [Yeastract]; PMID 21490148, 20439772, 17630978, 24170807
- HEM15 (ferrochelatase HEM15): quantitative reverse transcription pcr [Yeastract]; PMID 30137082, 24170807
- ISU1 (iron-binding protein ISU1): array technology/partial DNA sequence identification by hybridization,northern blot [Yeastract]; PMID 10588895, 16024809, 24170807
- ISU2 (putative iron-binding protein ISU2): array technology/partial DNA sequence identification by hybridization,northern blot [Yeastract]; PMID 10588895, 24170807, 16328372
- LEU1 (3-isopropylmalate dehydratase LEU1): array technology/partial DNA sequence identification by hybridization,tag visualisation by fluorescence [Yeastract]; PMID 24170807, 20439772, 20008079, 17630978
- LSO1 (Lso1p): array technology/partial DNA sequence identification by hybridization,western blot [Yeastract]; PMID 26450372, 20439772, 24170807
- MRS4 (Fe(2+) transporter): array technology/partial DNA sequence identification by hybridization,chromatin immunoprecipitation array,northern blot,reverse transcription pcr [Yeastract]; PMID 15343339, 16024809, 16328372, 17630978, 24170807, 14534306
- PCA1 (cation-transporting P-type ATPase PCA1): reverse transcription pcr [Yeastract]; PMID 14534306, 24170807
- SDH4 (succinate dehydrogenase membrane anchor subunit SDH4): quantitative reverse transcription pcr [Yeastract]; PMID 30137082, 24170807
- SIT1 (siderophore transporter): array technology/partial DNA sequence identification by hybridization,chromatin immunoprecipitation array,northern blot,quantitative reverse transcription pcr [Yeastract]; PMID 10744769, 29626156, 20439772, 16024809, 15343339, 16328372 and 2 more
- SMF3 (putative divalent metal ion transporter SMF3): array technology/partial DNA sequence identification by hybridization,northern blot,tag visualisation by enzyme assay [Yeastract]; PMID 11829747, 16024809, 24170807, 16328372
- SOD1 (superoxide dismutase SOD1): array technology/partial DNA sequence identification by hybridization,northern blot [Yeastract]; PMID 20695822, 23810556, 24170807
- TIS11 (Tis11p): array technology/partial DNA sequence identification by hybridization,chromatin immunoprecipitation array,quantitative reverse transcription pcr,reverse transcription pcr,tag visualisation by enzyme assay [Yeastract]; PMID 12399584, 23295455, 27376881, 15343339, 30137082, 16024809 and 5 more
- WTM1 (transcriptional modulator): array technology/partial DNA sequence identification by hybridization,quantitative reverse transcription pcr [Yeastract]; PMID 30137082, 23810556, 24170807
- YTP1 (Ytp1p): reverse transcription pcr [Yeastract]; PMID 14534306, 24170807
